Phenotype: abnormal stylohyoid ligament morphology
Species: Mus musculus
Database: Mouse Genome Informatics, Mammalian Phenotype annotations of single-gene genotypes
Description: any structural anomaly of the fibrous cord that connects the tip of the styloid process of the temporal bone to the lesser horn of the hyoid bone
Identifier: MP:0009918
Synonyms: abnormal epihyoid ligament morphology
Parent terms: is a abnormal ligament morphology

Genes whose perturbation gives this phenotype (3):
- Dlx5 (distal-less homeobox 5): Dlx5/Dlx6<tm1Levi>/Dlx5/Dlx6<tm1Levi> PMID:12434331
- Dlx6 (distal-less homeobox 6): Dlx5/Dlx6<tm1Levi>/Dlx5/Dlx6<tm1Levi> PMID:12434331
- Prrx1 (paired related homeobox 1): Prrx1<tm1Tex>/Prrx1<tm1Tex> PMID:9729491
